# D-glucose binding

Organism: Macaca mulatta
Source: Gene Ontology annotations
Aspect: molecular function
Evidence codes: IEA electronic annotation

Binding to D-enantiomers of glucose.

Genes annotated directly: enables, IEA (10):
G6PD GCK HK1 HK2 HK3 HKDC1 LOC715795 PYGL SLC2A3 SLC2A8

Identifier: GO:0005536
Parent terms: is a monosaccharide binding
